plasma membrane bounded cell projection assembly (GO:0120031)
Danio rerio, FishEnrichr library GO Biological Process 2018

Set type: genes annotated to a Gene Ontology biological process

Genes (51):
ablim3, parvab, shtn1, dub, bbs2, rilpl1, ccdc28b, fzd2, cyfip1, robo4, tbc1d32, ift38, rfx2, mustn1a, fgf8a, ift46, ier2a, rilpl2, ehd3, ift57, ift52, lpar3, wdr35, si:cabz01080295, itga8,
catip, dzip1, cep70, jazf1b, ubxn10, armc9, ablim2, rabep1, mcamb, plk4, myb, crb2b, rilp, si:dkey-26i13, parvaa, arhgef9b, prickle2b, ift27, ift172, cep83, notch1a, ttc9c, rpe, ift70, cep89,
dynll1
